Organism: Canis lupus familiaris
Source: Gene Ontology annotations
Aspect: molecular function
Evidence codes: IBA biological aspect of ancestor; IEA electronic annotation

Genes annotated directly (1):
- ST3GAL5: enables, IEA; IBA

GO term: lactosylceramide alpha-2,3-sialyltransferase activity
Catalysis of the reaction: cytolipin-H + CMP-N-acetylneuraminate = alpha-N-acetylneuraminyl-2,3-beta-D-galactosyl-1,4-beta-D-glucosylceramide + CMP. Alpha-N-acetylneuraminyl-2,3-beta-D-galactosyl-1,4-beta-D-glucosylceramide is also known as GM3.
Identifier: GO:0047291
Parent terms: is a sialyltransferase activity
